Organism: Mus musculus
Source: Gene Ontology annotations
Aspect: biological process
Evidence codes: IEA electronic annotation; IMP mutant phenotype; ISO sequence orthology; ISS sequence or structural similarity

Genes annotated directly (3):
- Prkaa1 (protein kinase, AMP-activated, alpha 1 catalytic subunit): involved in, IMP (happens during cellular response to glucose starvation) PMID:23283301
- Tefm: involved in, ISS; IEA; ISO
- Sirt3 (sirtuin 3): involved in, IMP (happens during cellular response to glucose starvation) PMID:23283301

GO term: positive regulation of mitochondrial transcription
Any process that activates or increases the frequency, rate or extent of transcription occurring in the mitochondrion.
Identifier: GO:1903109
Synonyms: positive regulation of transcription from mitochondrial promoter; up regulation of mitochondrial transcription; up regulation of transcription from mitochondrial promoter; up-regulation of mitochondrial transcription; up-regulation of transcription from mitochondrial promoter; upregulation of mitochondrial transcription
Parent terms: is a positive regulation of DNA-templated transcription; is a regulation of mitochondrial transcription
Regulates: positively regulates mitochondrial transcription
